Organism: Homo sapiens
Source: miEAA, NPInter precursor

microRNAs (1):
hsa-mir-421

microRNA set: NONHSAG036569
